Organism: Homo sapiens
Source: Enrichr library Orphanet Augmented 2021
Set type: genes associated with a disease
Resource: http://www.orphadata.org/

Genes (101):
MECP2 ABCA7 DNAH1 SZT2 KLHL22 DEPDC5 RALGDS TRAPPC9 NUTM2D PACS1 ABCA2 STIM1 LRSAM1 BCAS3 ZC3H3 TSC2 NBEAL2 MYO15B TBC1D17 EPS15L1 PPP1R9B ARAP1 ZZEF1 KATNIP KIAA0513
GRK2 NUMA1 SNX29 CLEC16A ZER1 FAM53B DOP1B PCIF1 MED25 MYO18A MAST3 VPS39 MINK1 VPS13D DNM2 CABIN1 GAK RASA4CP CUX1 R3HDM2 MRTFA MAN2A2 SLC37A1 MTMR3 MEF2D
PTK2B USP20 BICRAL MAPK8IP3 RNF123 OGDH HERC1 MARF1 WDTC1 DENND1A PNPLA7 ZNF862 MROH1 GTF2IRD2B CUL9 PI4KA HECTD4 MGRN1 SEC16A SMARCC2 PPP6R1 MARK2 TNK2 PACS2 SRCAP
ZNF592 PHF2 FAM193A TESK1 TMEM94 ANKMY1 CAMTA2 FBRS DYRK1B LRCH4 PLEKHM1 CASTOR3P MADD WWP2 PNPLA6 YY1AP1 GBF1 ADD1 IQSEC1 PLA2G6 PIP5K1C DGKZ TRAPPC12 UBE3B MED12
BRF1

Gene set: Intellectual disability-obesity-brain malformations-facial dysmorphism syndrome ORPHA:352530
